abnormal harderian gland physiology
Mus musculus (genes given as human orthologs), Harmonizome dataset MPO Gene-Phenotype Associations

any functional anomaly of the retroocular sebaceous gland found within the orbit of mammals that possess a nictitating membrane (third eyelid); the chief products of the gland vary between different groups of vertebrates, and epithelial cells possess granules or vacuoles whose contents may be mucous, serous or lipid; in rodents, the Harderian gland is especially large and secretes lipids (by a merocrine mechanism), melatonin and porphyrins; ascribed functions include a role in lubrication and protection for the eyeball and nictitating membrane (by lipids), photoprotection (by porphyrin), photoreception (by regulation of the incidence of light on the retina), and thermoregulation (in some rodents) (Mammalian Phenotype Ontology, MP_0003859)

Link: http://www.informatics.jax.org/searches/Phat.cgi?id=MP:0003859
Set type: phenotype
Association: gene-phenotype associations from phenotyping studies of knockout mice
Measurement: association by various assays depending on phenotype

Genes (2):
MC5R PRLR
